Organism: Drosophila melanogaster
Source: Gene Ontology annotations
Aspect: biological process
Evidence codes: IGI genetic interaction; IMP mutant phenotype

Genes annotated directly (13):
- frac (faulty attraction): involved in, IMP PMID:21471368
- Liprin-alpha (Liprin-alpha): involved in, IMP PMID:16864799; IMP PMID:21084592
- Liprin-gamma (Liprin-gamma): involved in, IGI with Liprin-alpha PMID:21084592
- not (non-stop): involved in, IMP PMID:7857635
- exex (extra-extra): involved in, IMP PMID:12417636
- CadN (Cadherin-N): involved in, IMP PMID:11395005
- Liprin-beta (Liprin-beta): involved in, IMP PMID:21084592
- Lar (Leukocyte-antigen-related-like): involved in, IMP PMID:21084592
- sbb (scribbler): involved in, IMP PMID:10804172
- pdm3 (pou domain motif 3): involved in, IMP PMID:22190420
- ben (bendless): involved in, IMP PMID:8394720
- erm (earmuff): involved in, IMP PMID:29513217
- trio (trio): involved in, IGI with Liprin-alpha PMID:21084592

GO term: axon target recognition
The process in which an axon recognizes and binds to a set of cells with which it may form stable connections.
Identifier: GO:0007412
Parent terms: is a cell communication; part of axonogenesis
